# neuroblast NB3-2

Organism: Drosophila melanogaster
Source: FlyBase phenotype annotations (phenotypic class, or the anatomical structure affected)

Neuroblast that delaminates at S1 and generates around 6 motorneurons and a cluster of local interneurons (Schmid et al., 1999). In the embryo, one of these cells can be found in each hemisegment from S2-A9 (Birkholz et al., 2013; Urbach et al., 2016). In the larva, it resumes proliferation in T1 to A1 segments (Lacin and Truman, 2016). The neurons that develop from this neuroblast after larval hatching form postembryonic lineage 7 (Lacin and Truman, 2016).

Genes whose perturbation gives this phenotype (3):
- Egfr (Epidermal growth factor receptor): Egfr<f2> PMID:9693134
- SoxN (SoxNeuro): SoxN<GA1192> PMID:12183372
- vnd (ventral nervous system defective): vnd<6> PMID:8050360

Identifier: FBbt:00001388
Synonyms: lineage 7 neuroblast; lineage NB3-2 neuroblast; NB 7; neuroblast 7; neuroblast NB3-2
Parent terms: is a stage 1 neuroblast; is a segmentally-repeated neuroblast
